# neurodevelopmental disorder with microcephaly, cataracts, and renal abnormalities

Organism: Rattus norvegicus
Source: Alliance of Genome Resources disease annotations
Evidence codes: IEA electronic annotation

An autosomal recessive intellectual developmental disorder that is characterized by global developmental delay, microcephaly, cataracts, and renal abnormalities and that has material basis in homozygous mutation of the GEMIN4 gene on chromosome 17p13.

Associated genes (1):
- Gemin4 (gem (nuclear organelle) associated protein 4): implicated via orthology, IEA based on GEMIN4 (Hsa)

Identifier: DOID:0081263
Synonyms: GEMIN4-RELATED CONDITION; NEDMCR; NEDMCR syndrome
Parent terms: is a autosomal recessive intellectual developmental disorder; is a microcephaly; is a kidney disease; is a cataract
